# neuroblast NB3-2

Organism: Drosophila melanogaster
Source: Alliance of Genome Resources curated wild-type expression

Neuroblast that delaminates at S1 and generates around 6 motorneurons and a cluster of local interneurons (Schmid et al., 1999). In the embryo, one of these cells can be found in each hemisegment from S2-A9 (Birkholz et al., 2013; Urbach et al., 2016). In the larva, it resumes proliferation in T1 to A1 segments (Lacin and Truman, 2016). The neurons that develop from this neuroblast after larval hatching form postembryonic lineage 7 (Lacin and Truman, 2016).

Genes expressed here (15):
- unc-4 (unc-4): (larval stage, immunohistochemistry) PMID:26975248
- jumu (jumeau): (embryonic stage 10, immunohistochemistry) PMID:10887088
- B-H1 (BarH1): (embryonic stage, immunohistochemistry) PMID:26975248
- klu (klumpfuss): (embryonic stage 11, immunohistochemistry) PMID:9192868
- svp (seven up): (embryonic stage 9, in situ reporter) PMID:1295739; (embryonic stage 11, in situ reporter) PMID:1295739; 2 more
- toy (twin of eyeless): (embryonic stage, immunohistochemistry) PMID:26975248
- stg (string): (embryonic stage 9, in situ reporter) PMID:10101114
- Dbx (Dbx): (larval stage, immunohistochemistry) PMID:26975248; (embryonic stage, immunohistochemistry) PMID:26975248
- cas (castor): (embryonic stage, transcript expression) PMID:1339340; (embryonic stage 11, in situ reporter) PMID:1339340; 1 more
- run (runt): (embryonic stage 9, protein expression) PMID:8372355; (embryonic stage 10, protein expression) PMID:8372355
- HGTX (HGTX): (embryonic stage 11, RNA in situ) PMID:12128210; (embryonic stage 10, RNA in situ) PMID:12128210
- B-H2 (BarH2): (embryonic stage, immunohistochemistry) PMID:26975248
- exex (extra-extra): (embryonic stage, immunohistochemistry) PMID:26975248
- ind (intermediate neuroblasts defective): (embryonic stage 9, northern) PMID:9832510
- mid (midline): (embryonic stage 10, immunohistochemistry) PMID:19088087

Identifier: FBbt:00001388
Synonyms: lineage 7 neuroblast; lineage NB3-2 neuroblast; NB 7; neuroblast 7; neuroblast NB3-2
Parent terms: is a stage 1 neuroblast; is a segmentally-repeated neuroblast
